# clarithromycin

Organism: Homo sapiens
Source: DSigDB
Evidence: approved drug, PubChem bioassay activity

Targets (6):
- CYP1A2 (cytochrome P450 family 1 subfamily A member 2)
- CYP2C9 (cytochrome P450 family 2 subfamily C member 9)
- F2RL1 (F2R like trypsin receptor 1)
- CYP2C19 (cytochrome P450 family 2 subfamily C member 19)
- CYP2D6 (cytochrome P450 family 2 subfamily D member 6 (gene/pseudogene))
- KCNH2 (potassium voltage-gated channel subfamily H member 2): IC50 33.1131 uM
